Gene list: heme biosynthetic process
Species: Danio rerio
Database: FishEnrichr library Phenotype GeneRIF Predicted zscore
Set type: genes predicted for the term from their co-expression with genes already linked to it

Genes (75):
- aqp1a.1 (aquaporin 1 (Colton blood group) a, tandem duplicate 1)
- shbg (sex hormone-binding globulin)
- eepd1 (endonuclease/exonuclease/phosphatase family domain containing 1)
- gfi1b (growth factor independent 1B transcriptional repressor)
- slc26a2 (solute carrier family 26 member 2)
- nme2b.1 (NME/NM23 nucleoside diphosphate kinase 2b, tandem duplicate 1)
- mafba (MAF bZIP transcription factor Ba)
- slco1d1 (solute carrier organic anion transporter family, member 1D1)
- rap1b (RAP1B, member of RAS oncogene family)
- dio1 (iodothyronine deiodinase 1)
- ar (androgen receptor)
- dio2 (iodothyronine deiodinase 2)
- gapdh (glyceraldehyde-3-phosphate dehydrogenase)
- rdh1 (retinol dehydrogenase 1)
- anxa4 (annexin A4)
- optn (optineurin)
- esr2a (estrogen receptor 2a)
- pllp (plasmolipin)
- ttpa (tocopherol (alpha) transfer protein)
- soat2 (sterol O-acyltransferase 2)
- leg1.1 (liver-enriched gene 1, tandem duplicate 1)
- rbp4 (retinol binding protein 4, plasma)
- fdx1 (ferredoxin 1)
- ghrb (growth hormone receptor b)
- tal1 (T-cell acute lymphocytic leukemia 1)
- csf3a (colony stimulating factor 3 (granulocyte) a)
- hsd17b4 (hydroxysteroid 17-beta dehydrogenase 4)
- dhrs9 (dehydrogenase/reductase 9)
- pitpnaa (phosphatidylinositol transfer protein, alpha a)
- angptl6 (angiopoietin like 6)
- p2rx4a (purinergic receptor P2X, ligand-gated ion channel, 4a)
- f10 (coagulation factor X)
- ak2 (adenylate kinase 2)
- cldn15lb (claudin 15-like b)
- lyve1b (lymphatic vessel endothelial hyaluronic receptor 1b)
- ihha (Indian hedgehog signaling molecule a)
- aldh8a1 (aldehyde dehydrogenase 8 family, member A1)
- slc7a7 (solute carrier family 7 member 7)
- leg1.2 (liver-enriched gene 1, tandem duplicate 2)
- fgf19 (fibroblast growth factor 19)
- gpx4a (glutathione peroxidase 4a)
- tspan36 (tetraspanin 36)
- ildr1b (immunoglobulin like domain containing receptor 1b)
- agt (angiotensinogen)
- sdc2 (syndecan 2)
- jak2a (Janus kinase 2a)
- sod1 (superoxide dismutase 1, soluble)
- esr2b (estrogen receptor 2b)
- apoc1 (apolipoprotein C1)
- slc31a1 (solute carrier family 31 member 1)
- blvrb (biliverdin reductase B)
- slc2a2 (solute carrier family 2 member 2)
- nr5a2 (nuclear receptor subfamily 5, group A, member 2)
- osbpl2b (oxysterol binding protein-like 2b)
- hamp (hepcidin antimicrobial peptide)
- tm4sf4 (transmembrane 4 L six family member 4)
- gamt (guanidinoacetate N-methyltransferase)
- kcng4b (potassium voltage-gated channel modifier subfamily G member 4b)
- tm4sf5 (transmembrane 4 L six family member 5)
- gcgra (glucagon receptor a)
- rpl22l1 (ribosomal protein L22-like 1)
- park7 (parkinson protein 7)
- gata1a (GATA binding protein 1a)
- cyp3a65 (cytochrome P450, family 3, subfamily A, polypeptide 65)
- fam53b (family with sequence similarity 53 member B)
- st3gal7 (ST3 beta-galactoside alpha-2,3-sialyltransferase 7)
- foxa2 (forkhead box A2)
- cdo1 (cysteine dioxygenase, type I)
- cat (catalase)
- cisha (cytokine inducible SH2 containing protein a)
- met (MET proto-oncogene, receptor tyrosine kinase)
- igf1 (insulin like growth factor 1)
- cd164 (CD164 molecule, sialomucin)
- snx5 (sorting nexin 5)
- igf2a (insulin like growth factor 2a)
